Organism: Mus musculus
Source: Enrichr library MGI Mammalian Phenotype 2017
Set type: genes associated with a phenotype

Genes (12):
- Cyp51 (cytochrome P450, family 51)
- Pitx1 (paired-like homeodomain transcription factor 1)
- Cacna1s (calcium channel, voltage-dependent, L type, alpha 1S subunit)
- Met (met proto-oncogene, receptor tyrosine kinase)
- Six1 (sine oculis-related homeobox 1)
- Ift27 (intraflagellar transport 27)
- Bdnf (brain derived neurotrophic factor)
- Gab1 (growth factor receptor bound protein 2-associated protein 1)
- Rspo2 (R-spondin 2)
- Bnc2 (basonuclin zinc finger protein 2)
- Satb2 (special AT-rich sequence binding protein 2)
- Cilk1 (ciliogenesis associated kinase 1)

Gene list: MP:0009907 decreased tongue size
